Organism: Homo sapiens
Source: Enrichr library Rare Diseases AutoRIF Gene Lists
Set type: genes associated with a disease
Resource: https://amp.pharm.mssm.edu/geneshot/

Genes (29):
AURKA, BTBD9, DET1, EPCAM, F2, HFE, HTT, KARS1, MAOA, MAOB, MAP2K5, MAPT, MEIS1, MPHOSPH6, NOS1, NPL, PHYH, PRKN, PRL, PTEN, PTPRD, SRC, TEF, TF, TG,
TMPRSS6, TOX3, TRAPPC6B, UTRN

Gene set: Restless legs syndrome susceptibility to 3
